Organism: Xenopus laevis
Source: Xenbase phenotype annotations

Genes whose perturbation gives this phenotype (2):
- tbx6.S (T-box 6 S homeolog): mRNA injection PMID:16343478
- tbx6.L (T-box 6 L homeolog): mRNA injection PMID:16343478

Phenotype: increased size of the mesoderm in trunk
An increase in the size of the mesoderm in the trunk.
Identifier: XPO:0130962
Synonyms: enlarged mesoderm in trunk
